Organism: Homo sapiens
Source: Harmonizome dataset Allen Brain Atlas Adult Human Brain Tissue Gene Expression Profiles
Set type: tissue
Association: gene-tissue associations by differential expression of gene across tissues
Measurement: gene expression by microarray

High expression (1642):
NFYB, OPALIN, FCHSD2, CD82, HIF3A, TRIM41, SLC6A8, BEST1, TGFB3, SDS, CPQ, NFKBIB, IST1, MYOT, ARRDC2, ADA, TSC22D4, MVP, FBXW4, CHMP4A, ERBIN, TMEM229A, SREBF1, CCP110, LOC642441,
HHATL, RNH1, KDR, TBC1D9B, LOC644563, CPS1, CRYL1, PRKCQ-AS1, KLF15, PTGDS, RPS20, RHOBTB3, FTCDNL1, ST3GAL4, TAPT1-AS1, LINC01554, LAMA2, CDK6, ACAA1, TDP1, ANGPTL4, ITPKB, HIP1R, MOCS1, ZC3H13,
RAPGEF3, SUN2, FOXO4, MYLIP, SOX10, PAAF1, SEPTIN7, BMI1, TMEM235, CERCAM, RCBTB1, CDK19, ZBED3, TCFL5, AIF1L, SH3GL3, RGCC, PPFIBP2, GALNT6, COL9A3, SNHG32, CLN8, TULP4, DENND11, LOH12CR2,
PIK3C2B, KIAA1755, NAIP, GUSBP3, FAM53B, MMACHC, RHNO1, TYMSOS, LRRCC1, FXYD4, MCM7, MAP3K11, LOC441454, CYB5R2, MS4A15, SEPTIN4, PSME3IP1, AZGP1, PXK, LPAR1, MID1IP1, RPS25, ADIPOR2, RPS12, ZNF652,
AMPD3, ALDH6A1, PHLPP1, LOC145783, ZNF24, GDE1, RIDA, SDCCAG8, NCBP3, CCT6B, TST, TCL1B, KIF1C, SYTL4, PTP4A2, C1orf122, KAT2B, NSRP1, P2RX7, NDRG1, GREM1, KIF13B, HAUS6, RPLP1, TNS2,
RHOU, ATG4C, LACC1, WDR45B, PTK2, ZCCHC24, ALAD, GPRC5B, RDX, PKD1L2, PREX1, ATG3, ACAA2, CEP104, CHRNB1, RBPJ, WNK1, MYO9B, NEK3, ZFYVE16, TWF1, COMT, PTPN11, PLIN2, ARHGAP23,
AMOTL2, CREB5, KIAA0930, ADSS1, PIP4K2A, SNX9, TP53INP2, KNOP1, INPP1, RPSAP52, GOLGA7, PAQR6, SH3PXD2A, RAP1A, CBR1, PHLDB1, PCBP1-AS1, ASPRV1, KEAP1, HPR, BIN1, SLF2, PHACTR3, ARHGAP1, LAMP2,
FTL, COL16A1, DPYSL2, NASP, CNP, PAIP2B, CYP20A1, LTO1, AMER2, PLEKHG3, CDH19, TMC6, TMEM219, PLEKHB1, DAPK2, NDRG2, ERMARD, ZNF664, L3MBTL4, TLCD5, SEMA4D, LOC728533, GCSH, RHBDL2, CENPB,
ANP32BP1, CMTM5, LOC440181, SEMA3B, ANKRD40, GTF3C6, WASF2, LOC729305, TALDO1, RPL30, TTC7A, TPT1P4, RNF125, BRD7P3, MYO6, TJP1, TRAF1, MAP4K4, MAP4K5, SHTN1, KIF6, ANKRD13A, MXI1, JAM3, KLHL27,
SMA4, GUSBP11, AQP6, GOLGA1, IGSF11, RNASE1, SLCO1A2, MYO1D, NUDCD2, HADHA, STX16, LINC00320, WDFY3-AS2, SEPTIN7P2, PRR18, SAP30, TEX261, SHC4, LIPA, TLR4, MAL, KRCC1, MITD1, AGPAT4-IT1, SNX29P2,
FRMD5, PDE6B, FOLH1B, TSEN15, FIRRE, IDH2, SH3TC2, DNAJB2, MIS12, TMEM87A, CSRP1, MYO10, PCCB, DUSP16, ANAPC5, CCDC9B, FLJ44635, SASH1, VRK2, PDE8A, SEPTIN2, MAPKAPK3, VASH1, PAOX, TBC1D2,
PTMA, GANC, KIF16B, PLXNB1, SLC35D2, COLGALT2, CYTH1, TYMS, CTNNA3, ANKIB1, CDH26, SPECC1, KRABD2, SPAG9, PSG11, RNF141, HEPACAM, CA2, WDFY2, RAB9BP1, GCLC, FOLH1, CPM, MAGT1, FANCB,
ANP32B, CYBC1, NFYA, LAYN, BTBD8, LMTK1, ZNF708, PLPP2, KCNH8, SMARCC1, TCEANC2, AHSA2P, LOC729859, TTYH2, SLC35E3, DMAC2L, RPS13, ARHGAP21, YBEY, MKRN3, SLC44A1, TP53BP2, SECISBP2L, USP54, OMG,
CDK5RAP2, KLHL24, TRAK2, COL9A2, LAP3, CD22, USP40, LDLRAD4, CD9, SEC11A, LZTS2, HPN, ALDH7A1, AGMO, C9orf85, CLIP4, ASPA, NCAM1, PSRC1, AGAP1, GLDN, MAN2A1, CHST6, SDHC, EFNA1,
TMPRSS5, MAP7, SH3D19, CDH1, SHISA4, ERBB3, NCKAP5, PHGDH, DOCK1, CUEDC1, DHODH, ZNF649, CASC3, LOC100131170, SNHG5, PDE1C, LINC03122, AKAP17A, GAB2, ZNF234, ABHD17B, GUSBP2, TTLL7, MEGF10, RFC1,
ADGRE2, LINC00174, RETSAT, EPCIP-AS1, LOC100270746, FNBP1, EIF5B, RBPJP6, RRP8, TMEM42, POGK, KLHL4, CBFB, MSANTD4, ZNF326, RPS29, E2F6, QDPR, TMEM165, CDC14B, HILPDA, RAPGEF5, QKI, PKD2, LACTB2,
SYNGR2, CPPED1, GATAD1, CDC14C, LOC645195, METTL16, CTNS, SH3GLB1, OGFOD3, FAXDC2, POC1B, SNX6, RPSAP15, JPX, ENPP4, SUMF2, MTF1, ITGAE, AGPAT4, CMC2, IWS1, DYNC1LI2, TMEM9B, DECR1, MINDY1,
CLN5, ALDH4A1, MTFR1, PHF10, EMC2, RNF114, KLHL32, LTBP1, ADD1, TFEB, PAF1, EFCAB11, EFCAB14, CNTN2, TRAPPC6A, DBNDD2, NOTCH1, EFHD1, SLC6A19, POM121L9P, TRIP4, DOHH, RPL28, KLRC3, LIMCH1,
NADSYN1, CEP97, FAHD2A, VEZF1, WWP2, PUF60, GCA, TMTC2, IFIT2, RTKN, LEPROT, SFT2D1, CRTAP, UFL1, DENND5A, JAKMIP3, HDAC11, LOC100131564, BRD7, LRP6, NPC1, PACS2, TMEM98, FAM149B1, ITGB2,
CWC27, MRPS18B, KLHL5, PLEKHG4, MDM4, WSB1, HIP1, MPL, RILPL1, UBE2E1, ZBED11, MKLN1, SPOCK3, PACSIN3, HARBI1, PNPT1, SNX19, SCAMP1-AS1, KIF5B, WBP1, HPS5, EIF2D, MOSPD2, TRIM59, DLG1,
TRIP6, PLAAT3, KATNIP, FBXW11, GSTZ1, EVI5, MIF4GD, FAM107B, POLR2M, CTDSP1, SFR1, HOOK3, RPS27, WWC3, ZKSCAN1, BRCA1, PCOTH, ZNF713, VAMP3, POLR2G, PIN4P1, ABCA8, EFS, FRS2, ZCRB1,
FRMD4B, PHB1, TMBIM1, S100A13, RPL39, CALCOCO2, ACAD11, GRHPR, PGPEP1, HSD11B1, RBM17, RHBDD1, HEPH, GAB1, ETFB, THBS2, ERCC4, PTPN13, SMIM15, SLC25A35, DIP2A, DBF4B, TAX1BP3, SNX18, PAQR4,
SNAPIN, RBP7, RNF130, C12orf76, PPP2R3A, SPACA5, SOX9-AS1, PLA2G4C, CPT2, NKAP, LOC647030, MYO18A, NMNAT1, IZUMO4, NINJ2, LOC646050, SELENOS, AATF, PMP22, DIS3L, KIAA1328, NFASC, TCEA1, IFT80, TJAP1,
FNIP1, SPACDR, ENOPH1, GPR37, ALDH1L1, TRAF3IP2-AS1, NUMA1, ABCA2, TMEM134, MPST, SMIM7, DNM2, HS1BP3, LOC441601, TTC23, CALD1, BACE1, MIR9-1HG, ZDHHC9, TMEM63A, ISG20, SPPL2A, CRYBG3, IFI16, TMT1A,
TNFAIP6, TMSB4X, SUCLG2, APIP, ADAMTSL3, LARP6, GALC, PHF5A, SLC13A3, CHD1L, TP53TG1, GNA12, COL4A5, GGTA1P, ZEB2, DICER1-AS1, ZBTB37, CTR9, MOG, RPSAP9, CYREN, DPY19L4, GINM1, HVCN1, GJB1,
C2orf76, RPS17, PLIN5, DERA, NFE2L2, PTGR2, DUSP22, MTURN, FAM228B, GDF1, DTD2, ELMOD3, SERINC5, POLR2J4, ZZZ3, PSKH1, GALNT10, ATP1A1-AS1, PDK4, SELENOP, MYRF, IL6R, SP110, MTMR10, HHIP,
SLC31A2, REEP3, LRIG3, FAM181B, CLIC4, CCDC88A, ANXA4, TMC8, ESF1, ODR4, WASHC5, ZBTB47, ACSS1, SLAIN1, SGK3, POMT2, KATNAL2, SYNE3, DDX23, SIGLEC11, ITGA2, CRB2, IFNA16, CASTOR3P, GLIPR2,
NBR1, SPOPL, GABPB2, PTTG2, XPNPEP3, CDH20, SNX29, PIGO, GPM6B, TIMMDC1, ST13P4, CAPN3, CLCC1, H2AC6, ACBD7, PTTG1, MSH6, C19orf18, SFXN4, SMOX, HINT3, ACADS, ARLN, TENT2, UXT,
SLC12A9, PSMC3IP, PGLS, FGF14-AS2, FGFR2, LILRB1, DISC1, MAN2A2, RPS14, SLC44A2, LOC646890, UAP1L1, LOC729915, RBP1, POPDC1, RO60, EIF1P3, NHLRC3, PON2, TMEM116, C21orf91, ELF1, MTMR9LP, FRYL, GINS3,
AAMDC, RPL36A, FGD4, KIAA1143, LOC344593, IKZF2, ZCWPW1, SNRPG, ZNF410, BRD3, KIF19, TWSG1, MATN1-AS1, MYH15, SCD5, ANP32AP1, FEZ1, AGPAT3, PARP4, PIEZO2, CCDC159, PLIN1, HK2, POLK, OIP5,
TAPT1, BTBD16, LDB3, SILC1, RPL19, DYNC1I2P1, MACF1, AIDA, DYNC1I2, BAG1, BBX, SLC9B1P1, NRBP2, CTTNBP2, TRIM56, TMEM140, ABCA1, ZHX2, ERLN, LAMP1, PTDSS2, CHST3, CILK1, ZNF705D, PLGRKT,
TIPARP, SFSWAP, CTNNA1, HSD17B3, DAG1, CDKL3, ABCG1, LOC730234, ALG5, ARHGAP17, XPC, YES1, ADGRE5, ACTMAP, AKR7A2, IFNA4, SNORD81, DIMT1, FNTA, UVRAG, ACACB, ANO4, TESK2, MPDZ, PKP4,
GAL3ST1, RASSF4, UBIAD1, ATRAID, SSPN, ANKRD44, TXNIP, AGA, FBXO7, SSH2, RRBP1, SPART, MAN2B1, SLC9B1, TMEM31, CNPY2, RNF213, DYSF, PIGT, BCAR3, SYNCRIP, ATOH8, GIMAP4, RASSF2, RPL23AP7,
PAICS, CXorf38, MAPRE1, CARF, LOC442293, PTTG3P, LHPP, LOC339803, PIR, FUT8, TMTC4, NENF, C18orf54, SOX6, TMEM220, TRAPPC10, PRR5L, C1QTNF6, RPL37A, MSRB3, SERTAD2, TMEM218, FIS1, REST, CINP,
SOX2, BLID, KIF13A, PLLP, CFL2, GTPBP8, LMNA, WIPF1, PLPPR1, PYROXD2, POMGNT1, SNAP23, RPSA, TMEM144, COBL, OMA1, HMGB2, PIK3C3, MT1A, APOE, CIAO2A, GPR62, MYADML2, NEK9, DNAJC3,
FYCO1, CYP27A1, CAT, RAB32, SLC2A4, DOCK5, APLP1, SCD, UFSP2, OLIG2, PLS3, MIR17HG, CAPN13, GRAMD2B, SEC22C, GUSBP1, ABHD1, SGK1, KIAA1958, DHFR2, SOX2-OT, PRRG1, HSPA2, LOC100130691, EVI2A,
YIF1A, SLC39A11, PSEN1, CYP4V2, SZRD1, PDE4B, RPL29P2, APOM, TPP1, RNF214, NXPE3, ADHFE1, SDC4, NKAIN2, AP3B1, GNAI2, SEC14L2, SIRT2, YIPF6, ZBTB3, CIB1, LOC441124, ZNF185, STAG3, ZNF146,
BAZ2B, PSD2, RPL23A, CKS1BP6, GM2A, HEATR5A, TM2D1, SALL1, CFAP144P1, SLC24A1, RPL31, BOK, CERS1, RPLP2, CTSL, KIAA2013, PPP2R5A, TPPP, C10orf90, MOB3B, AKR7L, STX2, ZSCAN29, IL1RAPL1, DIP2B,
STXBP3, PHYKPL, LOC389033, NUDT1, ITGAV, CD68, HCFC2, FGF10, RHOA, TP53TG5, DEPDC7, MGME1, CDC42EP1, RHOB, PHF8, HADHB, MBOAT2, ENOX2, ELOVL1, ICAM3, FAM114A1, CHCHD7, ADD3, RAC1, ARIH2,
GPR108, TMC7, TOR1AIP1, EP400P1, TRMO, GPSM2, MYO1F, FAM124A, ANKHD1-EIF4EBP3, UBA7, PRKCQ, CYB561D2, SCAMP2, GAMT, MFAP3L, SETD9, AOPEP, TASOR, DMRT2, CMC4, FBXL7, RBM19, ZNF619, MEGF9, NOL8,
TTLL4, ATP6AP1L, LOC728819, KANK1, CCL19, SYNM, S1PR5, MYO1E, DYNLT1, PCDH9, ZNF471, BBIP1, SERPINB6, RPL37, PTPN21, MGC72080, INF2, LGI4, ERLIN2, SHB, CDKN2A, PRKX, CPS1-IT1, GINS4, TRAF4,
ANGEL1, STARD9, RACGAP1, LOC148413, RPL32, SLC22A15, RYBP, TET2, RXRA, GPR37L1, PNMT, AKAP19, GNAI1, KMT2C, BARD1, PLAAT4, DDO, MESD, FAM3A, CREB3L2, LINC01347, CLDND1, HSCB, FLJ43681, MAT2A,
VSTM4, SIK3, MTUS1, POP5, FGF1, NDE1, BAGE4, TTLL11, SGK2, COPZ2, LRRC58, PCSK6, TLX2, GPAM, CNTFR, TGOLN2, TCF12, TAF13, HSDL2, GTF2H2B, CA14, SAP18, RXYLT1, SNTA1, MLH3,
FA2H, ITGB3BP, PSME4, LRATD2, C1orf198, FRK, MVB12B, NMI, GOLGA8IP, CCDC90B, TMEM171, PHF21A, FTHL17, GEMIN8, CHTOP, EDIL3, SGMS1, SYNJ2, HTATIP2, PLXNB3, RAD51B, SF3B6, CCNK, TPT1P9, ADAMTS4,
ARHGEF10, FCHO1, ARAP2, TBC1D8B, CRYAB, PRDX4, MGC16275, SNX5, DOCK10, DDX18, LRRC1, PPP2R2A, RFFL, GAS5, ARHGAP22, STX4, ZFPL1, CCDC77, TF, GSDMD, CLDN15, BIN2, RFTN2, ZNF397, AGBL5,
TCP11L2, RPS19, ECI2, GNAI3, MT1M, ADI1, SPATA6, EPN2, CDC73, MRO, AASS, PPP6C, MRPL24, USP30, SLC25A5-AS1, EXOC3, PLP1, CSTF2T, TUBB1, PSAT1, DST, BCL2, VPS26C, ZNF536, NDUFAF8,
SAV1, SLC48A1, ANKFY1, SCAMP4, DHRSX, IKZF5, ALDH9A1, L3MBTL2, SMC4, CARNS1, CCDC17, IPO13, SLC12A2, EBF4, ALG8, ENOSF1, C1GALT1, NQO1, ITGB4, PTAFR, CERS4, FBN1, ACTL6A, SLC6A9, VPS13C,
GALK2, TRMT10B, PLEKHO2, FBF1, LZIC, SERPINB1, PATZ1, SIPA1, PPARA, DIPK1C, OSTF1, INTS14, SAR1B, BCL2L12, HCLS1, TBX19, EQTN, GGACT, HAVCR2, LOC100287590, TARS3, DDR1, PACC1, OFD1, HMGCL,
AFDN, ARHGAP11B, SHKBP1, ITCH, APBB1IP, TMEM123, MAG, ERMN, DPP3, LYPLAL1, AGTRAP, USP16, RGMA, MRAP, DPYD, NUP37, LITAF, TBC1D12, N4BP2L2, RTP4, SEC13, DORIP1, IFT88, NXT2, NUDT16,
HOMEZ, FCGR3A, STYXL1, CNDP2, TYW1, INPPL1, SERTAD4-AS1, MDN1, FGFR3, CCDC122, RNF13, CUTC, PEX11G, TRAF3IP2, CKLF, SFTPC, UTP20, NPHP3, DERL2, SCRG1, CDYL, RIN2, H2AZ2, HSD17B8, RBM28,
ROM1, AK2, ENDOD1, GLUL, BPNT1, CENPN, ERICH4, SSR3, METTL8, MYLK, SQOR, ACSL1, CADM4, PHF21B, ZFP36L2, AKR7A3, SYPL1, ZBTB17, BAZ1A, RAB13, RPL23AP82, MATN1, MSI2, RAB7B, LPXN,
RPS28, AKNA, PEX11A, GXYLT2, C1orf56, MOBP, CLMN, ABL1, TAF8, NUP43, ADRB2, JAM2, TRAM1L1, SLC38A12, ATP11A, CENPQ, SCARB2, RCC1L, SPTLC2, RAB5B, CACNA2D4, LOC649330, AIMP1, PPP1R14B, OTUD7B,
FAN1, RASGRP3, SPSB1, LILRB4, CCDC121, KDM6A, MTR, TJP2, HNRNPC, SPG11, SHROOM4, TRIM22, PLOD3, ASCC1, CDK11B, HAT1, LAT2, SESTD1, SCAMP3, NCAPH, GLTP, CYP2J2, ACP5, ARHGAP31, RCBTB2,
MED11, CYBRD1, TECPR2, CA5B, GCDH, SLCO3A1, TMCC3, LLGL1, MTIF3, CPNE2, GTF2I, STK3, GUCD1, UACA, BCAS1, SNX30, POU2AF1, ERAP1, EIF1, TNS3, BNIP2, ICOSLG, FAH, MAPKAPK5, ERI2,
ITPRID2, SAMD8, TICAM2, ITGB8, PIGF, LOC100131294, GSPT1, TTYH1, FLJ37035, EEIG1, SGCE, TMEM38B, USP31, PLCD1, SLC7A10, SGCB, SLC14A1, TTC32, PRDX1, LIPE, SLC8B1, SLC9A9, IL6ST, ZNF227, FUBP3,
TDRD3, NME8, S100B, AFF1, DICER1, GAS1, SNX22, ENDOU, TMED7, HBEGF, CD27-AS1, SLED1, PRTFDC1, EEF1B2, LAPTM5, GNG5, ZNF572, DEPTOR, ADARB2, HEMK1, POLR3GL, ANXA2R, GNRHR2, PPP2R1B, EPB41L2,
FAM177A1, TYW1B, TMEM256, LRP2, PGK2, SPATA13, C18orf32, CAVIN4, SPATA1, ANP32D, B3GNT9, FLNB, PGGT1B, INTS7, TMED1, RPS9, TGDS, PWP2, ANP32CP, TDRD7, AHR, TEDAR, XRCC4, SEMA6A, CETN3,
ZNF565, ZNF577, ARAP1, TRPM6, BBOX1, RAB5C, NEO1, LINC00977, MILR1, IGFL2, SEPSECS, CCDC13, GASK1A, MAP7D1, INSYN2B, DHRS1, GOLIM4, SEC14L5, EGFR, ATL3, MCM9, DHRS9, RPS27L, TRIM45, GTF2IRD2P1,
PPP2CB, ZNF107, HIBCH, BKGD, CYP7B1, OSMR, SUGT1P1, FAM13C, RPS10P7, FTH1P20, RNASEH2B, GRIN3B, UBA52, YAP1, NPL, RNF32, RPL35, CCNE2, SLC4A2, SPG21, GTF2F2, PPFIA1, RRN3P2, APOD, CLIP2,
ZSWIM7, KRT8P45, CHMP2A, DRC8, EGLN1, IRAK4, SLC12A4, CLCA4, CCZ1B, ERMP1, CCR1, BRMS1, LRP10, PRKD3, GABPA, CICP22, PAQR8, GLI2, TP53I13, ATPAF2, PCLAF, FMO4, H2AX, PLEKHA4, NEMP2,
CARD14, TMBIM6, RPL26, TOMM7, CYP4F11, GATM, FZD5, PDCD10, QTRT2, ECHDC1, PBLD, KCTD3, SYK, PDCL3P4, DNAJC1, ZNF609, TNC, TIMELESS, GJC2, FAHD2B, ZNF480, SLC30A4, PFKL, VAMP5, PLPP3,
PPIB, IP6K3, PADI2, WBP1L, GLIPR1L2, STMP1, CRTC3, POU2AF3, FMNL2, RAB29, CCDC150, NSMCE1, SAP30BP, CERS2, SBSN, IQCK, TMEM79, MDM2, FKRP, APOC4, PLD1, PTPDC1, PLAAT2, EFEMP2, GNA13,
CX3CR1, ACYP2, CNMD, SOX13, FBXO32, GIMAP8, TSPAN15, ZDHHC20, SWI5, ZNF717, ATG14, THADA, ITGAX, HEXA, EGLN3, OSBPL11, DHTKD1, LRRC8D, FKBP5, BAMBI, AAR2, NUDT13, POLI, TK1, SLC25A21-AS1,
CHRAC1, ATF3, SNRPB2, NOC3L, DSE, SDE2, SMIM10, GCFC2, APBB2, TMEM179B, ASB1, FICD, PLEKHH1, ZNF766, CDK18, DIS3L2, ZNF135, RNASET2, GARIN1A, HERC5, CPOX, RCL1, FOXN2, ADAMTS1, SURF6,
VWA1, ADORA2A, LIN54, SGTA, SLC5A11, NEDD1, ITGAM, SDC3, MYH3, DCTN6, C5, POU3F3, SCYL3, YBX1, APOL6, FUZ, MCMDC2, FSCN1, DLC1, BLOC1S5, TMEM125, FAM241A, HEBP1, PSMB9, IL17D,
CLDN11, APOBEC3G, EEF1A1P12, THAP7-AS1, CYP4F12, LEMD2, LOC100147773, BNIP3L, LRP4, ZNF701, MYO1H, GJA1, H2AC19, SLC11A2, LIFR, SNTB1, ITPRIPL2

Gene list: globus pallidus, external segment, left
